Organism: Caenorhabditis elegans
Source: WormEnrichr library GO Biological Process 2018
Set type: genes annotated to a Gene Ontology biological process

Genes (9):
sulp-4, eat-4, sulp-8, sulp-5, sulp-1, sulp-7, sulp-3, sulp-6, sulp-2

Set: dicarboxylic acid transport (GO:0006835)
